Gene set: PMC8789288-elife-73137-supp3.xlsx-Gene List Comparisons Top 100-IRF1 - ISG Screen Shared Unique From IFNg IRF1
Species: Homo sapiens
Database: Enrichr library Rummagene transcription factors
Study: PMC8789288
Set type: gene sets mined from supplementary tables of open-access papers
Resource: https://rummagene.com/

Genes (15):
- CD40 (CD40 molecule)
- CFB (complement factor B)
- HERC6 (HECT and RLD domain containing E3 ubiquitin protein ligase family member 6)
- IRF7 (interferon regulatory factor 7)
- LGALS3BP (galectin 3 binding protein)
- LGALS9 (galectin 9)
- LGALS9B (galectin 9B)
- LGALS9C (galectin 9C)
- OAS1 (2'-5'-oligoadenylate synthetase 1)
- OAS3 (2'-5'-oligoadenylate synthetase 3)
- PARP12 (poly(ADP-ribose) polymerase family member 12)
- PLSCR1 (phospholipid scramblase 1)
- RIGI (RNA sensor RIG-I)
- SHFL (shiftless antiviral inhibitor of ribosomal frameshifting)
- TAPBPL (TAP binding protein like)
